Organism: Mus musculus
Source: MSigDB 2026.2.Mm, GO biological process

Members (15):
Ccl11 Ccl5 Ccr3 Chga Kit Pgf Rac1 Rac2 Rin3 Stat5b Swap70 Vegfa Vegfb Vegfc Vegfd

Gene set: GOBP_MAST_CELL_MIGRATION
mast cell migration
Exact source: GO:0097531
